Organism: Homo sapiens
Source: Enrichr library BioPlex 2017
Set type: proteins that physically interact with the named protein or belong to its complex
Resource: http://bioplex.hms.harvard.edu/

Genes (15):
ACAD9 CCNYL1 CDK15 DDX19B FCF1 FRMD1 FTH1 KIR3DS1 PDE4DIP RBM24 SUSD3 TBC1D22B TNFRSF19 UGT1A10 ZSCAN20

Gene set: PPL
